Organism: Drosophila melanogaster
Source: FlyEnrichr library GO Biological Process 2018
Set type: genes annotated to a Gene Ontology biological process

Genes (9):
Atg1, Atg18a, Atg2, Cul1, Ide, ImpL2, Pten, Ptp61F, spidey

Gene set: negative regulation of phosphatidylinositol 3-kinase signaling (GO:0014067)
